# inhibin A complex

Organism: Macaca mulatta
Source: Gene Ontology annotations
Aspect: cellular component
Evidence codes: IEA electronic annotation

Heterodimeric hormone composed of an inhibin alpha subunit complexed with an inhibin beta-A subunit.

Genes annotated directly (2):
- INHA (inhibin subunit alpha): part of, IEA
- INHBA (inhibin subunit beta A): part of, IEA

Identifier: GO:0043512
Parent terms: is a inhibin complex
